# muscle of ductus deferens

Organism: Mus musculus
Source: Alliance of Genome Resources curated wild-type expression
Aspect: anatomical structure

Genes expressed here (8):
- Cd24a (CD24a antigen): (TS25, RNA in situ)
- Dnmt1 (DNA methyltransferase 1): (TS25, RNA in situ)
- Dnmt3a (DNA methyltransferase 3A): (TS25, RNA in situ)
- Fgf9 (fibroblast growth factor 9): (TS25, RNA in situ)
- Ilf3 (interleukin enhancer binding factor 3): (TS25, RNA in situ)
- Kdm1a (lysine (K)-specific demethylase 1A): (TS24, RNA in situ); (TS26, RNA in situ); 2 more
- Myh11 (myosin, heavy polypeptide 11, smooth muscle): (TS28, immunohistochemistry) PMID:11121372; (TS28, knock-in reporter) PMID:33356387; 1 more
- Mylk (myosin, light polypeptide kinase): (TS28, RNA in situ) PMID:11121372

Identifier: EMAPA:29270
Parent terms: part of ductus deferens
Child terms with annotated genes: circular muscle of ductus deferens (1); longitudinal muscle of ductus deferens (1)
